hsa-miR-1
Homo sapiens, Harmonizome dataset TargetScan Predicted Nonconserved microRNA Targets

Link: http://www.targetscan.org/cgi-bin/targetscan/vert_70/targetscan.cgi?mirg=hsa-miR-1
Set type: microRNA
Association: target gene-microRNA associations predicted using nonconserved miRNA seed sequences
Measurement: association by computational motif search

Genes (286):
IFI44L, LAMP2, LIPI, SNRPC, SHB, RAD54B, MED31, CCL2, TAF1B, RTN4IP1, TRIM39-RPP21, SUSD1, IMPACT, KCNMB2, ARPC3, ZNF365, ORC6, WWC1, PCDHB13, INTS6, CCDC170, IFT52, SAMSN1, FBXL9P, TMEM232,
MRO, RPP21, MC2R, DRD1, SLC25A53, TM4SF1, PI15, ZNF250, FAIM, CCDC146, EBPL, IKBKB, ASRGL1, SLCO1B1, DDX55, DCP2, WEE1, FPGT, CWC15, INMT, FUT3, EVA1C, PIKFYVE, VSIG1, CYP4B1,
CSTA, JPH2, LHX9, PARP11, DGKH, SANBR, ZNF407, LINC02872, BCL2L11, PASK, C5orf22, FSIP1, ZNF547, RGS7, KLK13, SLC35G1, ZCCHC8, BBIP1, YTHDC1, RNF8, MMD2, PFDN1, TMEM260, CRYM, ZNF582,
SACK1A, PRSS21, ZIK1, ANKRD13C-DT, PHAX, MICB, GSAP, SHANK2, PABPC1L2A, KMT5B, OAS2, DDX18, TARS3, ENGASE, GYPE, POLR2K, FEZF1, AXL, OAT, NETO2, CHSY1, MCAT, WDFY1, MEA1, AADACL3,
PCARE, GPRC6A, SH2D4A, LIX1, CYB561D1, PABPC1L2B, ODF2L, SAMTOR, CXCR2, DGKB, CROT, CLN5, KANK3, MAP2, PDCD2, FBLN2, UNC119B, SYAP1, PTPRF, LMNTD1, TDP1, DNAL1, SOX5, ZNF586, BHLHE22,
GABRA3, ANXA13, TENT5D, GMNC, S100A7A, NR3C1, ATAD3C, MPLKIP, CYP4X1, SFRP2, CEP112, ARHGAP20, ABCB7, CAVIN2, VCF2, PDK3, MMRN1, HPS4, CXCR4, HSD17B11, PDS5A, ANKMY2, MT1H, KNDC1, ABCC5,
LILRA6, TFEC, COMMD8, MERTK, MARCHF2, HHLA2, NUFIP1, TBC1D10A, HECTD4, MT1G, SYT15, ZNF280D, NOTCH2, YWHAH-AS1, ZNF578, EPHB1, ZNF260, HIGD1A, CDKL3, MPEG1, CRTAC1, TSEN2, SLC46A3, TRMT5, SLC16A10,
TPD52L3, BRF2, CARMIL1, KBTBD3, CNBP, IL3, TEX35, CXCL6, TIPE2, GCSAML, TBC1D9, CD244, ZSCAN12, C1GALT1, TVP23B, MTRNR2L3, NEDD9, SLC9A8, AADACL4, SHLD2, FGF17, NALCN, MAPK10, GIMAP6, TBC1D8B,
DBT, RNF135, TET3, DAZ2, DAZ3, FBXO9, DAZ1, ZNF264, DAZ4, ZNF43, CTCFL, SLAMF8, SERPINB8, ZC3H8, INSM1, SLC44A1, SLC25A19, ARHGAP18, C3orf80, KRT77, MT1F, PAQR5, CCDC59, ZNF226, XAF1,
OTUB2, AJUBA, ZNF185, TMEM35B, PSIP1, EMILIN3, ZNF519, ACKR4, C4orf33, CLEC5A, CYP11B1, RHPN2, ALG1, SHPK, ZIC1, ZNF592, ZNF236, TTR, HIGD1B, TRPC5, TMEM132D, AXDND1, RUMY4, BMP3, EIF2S3,
RUMY1, RUMY2, FXYD3, PGM2, HCAR1, FOXP1, PTGIR, SLC6A20, FABP2, SPIDR, RAB11FIP1, REG4, SYNJ1, ADCY1, LOX, EBAG9, RNF167, CCDC191, KLHDC7A, AMACR, VMP1, IDH3A, KLHL42, SLAIN2, ABHD15,
SSUH2, ZNF862, ABHD6, KCNJ15, GALNT15, MICU1, STK32B, LUZP4, PPP1R9A, EPPIN, ZDHHC15
